Set: TG(18:1(11Z)/24:0/20:4(5Z,8Z,11Z,14Z))
Species: Homo sapiens
Database: Harmonizome dataset HMDB Metabolites of Enzymes
Link: http://www.hmdb.ca/metabolites/HMDB49208
Set type: metabolite
Association: protein-metabolite associations by manual literature curation
Measurement: association by literature curation

Genes (34):
CPT2, CES1, APOA1, MOGAT3, P4HB, MOGAT2, LIPE, LIPC, LIPG, MTTP, PNPLA4, LPL, PNLIP, APOA4, APOE, CPT1B, APOC3, LIPF, PNLIPRP2, CETP, APOB, DGAT2, PNLIPRP1, MOGAT1, APOA5,
PNPLA3, CPT1A, MGLL, DGAT1, SLC27A1, LIPA, CD36, PLB1, CEL
